# dilated cardiomyopathy 1U

Organism: Homo sapiens
Source: Alliance of Genome Resources disease annotations
Evidence codes: IAGP association of genotype and phenotype

A dilated cardiomyopathy that has material basis in mutation in the PSEN1 gene on chromosome 14q24.3.

Associated genes (1):
- PSEN1 (presenilin 1): implicated, IAGP

Identifier: DOID:0110455
Synonyms: CMD1U
Parent terms: is a autosomal dominant disease; is a dilated cardiomyopathy
